immunodeficiency 25
Homo sapiens, GenCC gene-disease validity submissions

Identifier: MONDO:0012426

Genes (1):
- CD247 (CD247 molecule): limited (autosomal recessive, Ambry Genetics); definitive (autosomal recessive, ClinGen) PMID:1717999 PMID:8223444; strong (autosomal recessive, Labcorp Genetics (formerly Invitae)) PMID:16672702 PMID:17170122
